Organism: Mus musculus
Source: miEAA, miRWalk GO mature

microRNAs (25):
mmu-let-7b-5p, mmu-miR-124-3p, mmu-miR-136-5p, mmu-miR-149-5p, mmu-miR-15a-5p, mmu-miR-181a-5p, mmu-miR-190a-5p, mmu-miR-19b-3p, mmu-miR-223-3p, mmu-miR-24-3p, mmu-mir-28a, mmu-miR-28a-5p, mmu-miR-297a-5p, mmu-miR-301b-3p, mmu-miR-30e-5p, mmu-miR-324-3p, mmu-miR-34b-5p, mmu-miR-362-5p, mmu-miR-425-5p, mmu-mir-505, mmu-miR-505-3p, mmu-miR-541-5p, mmu-miR-758-3p, mmu-miR-7b-5p, mmu-miR-9-5p

microRNA set: GO0071013 catalytic step 2 spliceosome
